Organism: Homo sapiens
Source: GTRD 20.06 (part 3 of 7)
Method: at least one ChIP-seq meta-cluster of the factor in the promoter, -1000 to +100 bp from the transcription start site

Bound genes, continued:
DNPEP ENSG00000249746 GCC2-AS1 DNAJC12 ENSG00000204003 PABPC1L PLK4 FAM229B NOS3 SAAL1 IGHJ2P AQP4 KRT18 ITGB8 RASSF10 MIR4726 CCDC39-AS1 PEG10 PCED1B-AS1 ENSG00000271109 BRINP3-DT USP31 ENSG00000229388 RMND1 ZNF45
COL8A2 ACSS3 TMEM151B ZNF503 POLD2 FOXN3-AS1 TEKT2 ENSG00000228485 QARS1 LY75-CD302 PRPF19 AC092718.4 MRFAP1L2 PABIR1 PARVA SPAG17 MIR4322 CLDN19 ENSG00000258077 IFI44 TMA16 SNX14 NUP37 PIK3R5 SLC60A1
GSE1 SNX12 LINC00472 TMEM11 POLR1G PAQR4 CD300A SNW1 LINC02372 RPS27AP4 RPL35 MED26 AP5Z1 WIPF2 GBX1 SUDS3 PALLD NCAPD2 SQLE GPR161 CTH C4orf46 PNPLA8 MSMP ZNF689
PLEKHH1 ADPRS UBL7 RXFP3 TMEM25 ENSG00000225742 LHX4 PMS2P3 GNL3L GPD1 TRMT61A IRAK1BP1 BTD CCDC188 RBM25 SETDB2 TMEM126B PHGDH SLX9 HSD11B1-AS1 ATG7 PHF24 ENDOV PRKCB ADAM15
LEF1 PXYLP1 CYB5D1 ENSG00000273004 AC061961.1 NFE2L3 C19orf12 H3C11 STXBP5 COG4 AC104984.2 TTR ENSG00000251273 ZNF501 SH3RF1 SLC46A2 PLEKHG5 ATP5F1B PARS2 ENSG00000256742 PSMD14 CDKL4 AMH DERA SRI
CRYM TGFBR3 ENSG00000270412 KLRK1 HCAR3 PDCD6IPP2 ENSG00000279368 REPIN1-AS1 CCDC162P SEMA3F-AS1 TMEM50A CBX7 DAW1 AC131254.2 ENSG00000230500 PRKRA ISG15 GPR75-ASB3 CDR2-DT C1orf146 SEPTIN6 DDX19A-DT SRC NDUFAF5 CFAP410
SPCS3-AS1 WDR17 EDAR PHYH APPL1 ENSG00000159247 RNF24 SLC38A8 ENSG00000168852 ZBTB7A LOC105370061 ENSG00000280331 POLE4 ADISSP DNAJB1 DHX8 KRT87P PPA2 METTL13 ENSG00000279431 ENSG00000229186 HSPA12A-AS1 ENSG00000267642 RNA5SP528 CIMAP2
GAN AC103702.1 SPINDOC NUP160 AL031733.2 MYO16 TRIM68 FAM88B PHF13 RBFADN MIR96 ENSG00000233673 POU3F4 PIK3CD-AS2 CGNL1 MAP2K2 CTNND1 SP3 ENSG00000233073 SH3GLB1 AL138895.1 PLPPR5 SOX2-OT RPS2P52 SHISAL2B
HSP90B1 STIM1 GSTA4 ENSG00000269469 TNNI3 ENSG00000279086 NSD2 TAFA5 ZFP28 TUBA1B ENSG00000230555 FAM218A RIPOR3-AS1 LPAR2 TRG-AS1 ENSG00000223546 JARID2 ENSG00000234636 LINC01143 ENSG00000243491 AP006621.4 TCF20 ENSG00000231920 PPM1G AC006504.7
LUCAT1 AC011815.1 GPD1L RNA5SP414 LOC101929609 CDC14A TMX3 APOBEC3H TM4SF19-AS1 MIR122HG TSPAN3 ENSG00000224723 YPEL2 AC073314.1 DIP2A PSD4 LRRC43 ENSG00000224311 IL1A GLIS2-AS1 AQP3 MAPK13 MIR210 TCF25 CAMK2N1
AL645608.5 LOC124903750 TLR5 CRIPT ENSG00000234026 DHX38 PPM1K-DT ENSG00000245322 SLC17A2 SEPTIN11 AC004597.1 CHRNA5 TMEM9B FANCB NXN DUSP7 ENSG00000256804 RPS21 AC106789.1 ENSG00000251635 FGF12 ART5 ENSG00000257355 GRP ZNF597
SRRM2-AS1 SV2B LINC01128 ANKRD17 XRRA1 ACBD7 KBTBD12 LRRC42 ZFPL1 BCL7A NCMAP GAB2 A1BG AC127496.6 MIR933 LRP5 LHX1-DT RNU5E-1 NAA20 FXYD1 EEF1A2 ENSG00000245059 SULT1A2 ENSG00000234678 ENSG00000279361
CEBPB-AS1 CKAP4 AC131235.3 ZBTB24 ENSG00000252200 RBL1 EPOR C20orf141 AC011491.3 TRIM32 ALKAL1 SLC25A47 ENSG00000268991 SMIM10 RNF115 KDM4B RFPL4B ANXA2 MIR6860 IMMP1L PRKRIP1 LSM10 INPP5J SLC12A3 SNORD50B
NUDT6 STX3 PTPDC1 DEPDC1 ZRANB3 ENSG00000224043 SFXN2 SLC18A2-AS1 ENSG00000188002 NDUFV1-DT FO704657.1 RPL32P27 COPB1 RNF149 RGMB ENSG00000233098 ENSG00000272662 ZNF605 AC117490.2 TRNT1 ENSG00000244300 ACTR1B TMEM121B AZGP1P1 RASSF8
MOB1A GJA1 ENSG00000257808 UQCRC2 AC084262.1 ENSG00000230910 AKAP3 SCAMP3 AC005329.2 TRCR1 LOC100652758 FBRS ADCY8 DUSP16 MIR4733 ENSG00000237749 CDKL1 ARVCF POP1 RBM41 RNA5S17 PRSS22 CIMIP5 LOC124904137 D2HGDH
CXADR LINC02569 LGI2 LAMA5 TMEM51-AS1 FAM217B H4C16 ITGA1 ENSG00000236540 PCDHB15 HIP1R ENSG00000254363 AP003119.3 CACNA1G CTNS HAUS1 SLC24A3 MIR3185 VWA5B1 ENSG00000196096 KCNE3 TTC38 TTN SNTG1 MPND
ENSG00000205534 SLAIN2 FHOD3 USP15 C1GALT1 PRMT3 SEMA3G GCNA ALDH1L2 AC104985.1 TNFSF13 DRC9 LURAP1L-AS1 KRABD3 LIPG EPHA1 CRACD COX7A2L BCDIN3D-AS1 SETDB1 IL18 AL645608.2 E4F1 SNRNP35 NBR2
ENSG00000257512 CYP4F12 CTPS2 AC003101.2 ENSG00000226912 C5orf63 FOXL2NB SLC66A3 PARD3B MAD2L2 ENSG00000258748 SCD MFAP5 SNU13 RPL7L1 AL353608.1 ACYP2 ADM RDH10 PPDPF AL158163.1 MED23 VAV3 LMBRD1 ACAD9
FRMPD2 KLHL24 NLRC5 DNAJC2 B4GALT7 ENSG00000226944 SLFNL1-AS1 ADCK2 TTLL1 HGH1 SMLR1 ENSG00000274259 APCDD1 SPACA6 BCL2L1 ITIH2 ENSG00000230157 ENSG00000267146 TMEM185B DNAH14 STMN3 ENSG00000275585 LINC01448 ABCA3 ABCA7
GPI UGT1A1 ABCC9 KLF2 ARSD TTLL4 MMP23B GNG13 XRN2 GUSBP5 SUGT1P4-STRA6LP-CCDC180 SNRNP27 UCKL1 LOC100507053 ATP5F1A GVINP1 CYS1 NOTCH2P1 TMEM176A ENSG00000253582 PLSCR4 TJAP1 CDA AC007881.3 ANKH
SLC25A53 TMEM176B HEATR5B OARD1 KCNMB4 IER5L CR2 C14orf119 LGALS1 RNASEH2C SLC45A4 TRIM7 PLB1 TMC7 PCBP2 AL031709.1 AC118754.2 CABP7-DT PLSCR3 HLX ELOA-AS1 ENSG00000260469 LAP3 SDF4 RN7SKP16
GRK6 MIR4462 B4GALT1-AS1 CAMTA2 GPAM ENSG00000258790 TIMM10B ENSG00000230039 FHIP1A MIR1915HG BBS4 SLC25A13 KRTAP5-5 HUNK AP002856.3 NDUFS2 ZNF892 RAD50 HHEX ATP6V0A4 AL031186.1 MIR593 ENSG00000271137 ZNF511-PRAP1 SRRM4
MTURN MEX3A ZCCHC14 UVRAG MON2 KDM5A ENSG00000271849 RBMS2 NFIX LDLRAD4 ENSG00000235238 GPCPD1 PTPN12 EXT1 LINC01278 RPS2P32 ENSG00000231160 LINC01535 MBOAT7 PMF1-BGLAP TTC34 NPHP1 RPL7A ERP44 EYA1
IRS4 ENSG00000271380 PGS1 RNVU1-22 AL353732.1 HOXA10 HMG20B AASDHPPT UBQLN2 ENSG00000231441 CYP2C19 CDH18 INMT PTGES2-DT PLP2 OS9 ENSG00000253434 LOC107987282 AL354813.1 ENSG00000278822 ANKRD20A11P GBP3 UBOX5 SETD2 AP003419.3
GABRE MIR205HG WBP4 NELFA ENSG00000271900 DDX50 CCNP MUC1 MAP7D3 STAU1 ATP11A ARNT2 FRG1FP ENSG00000258529 AC106875.2 AC008736.2 TAC3 ZNF583 ADAP2 AC024451.4 TNNC1 VPS33A RNU6-1266P RPS12 CD63
LENG8 SNHG7 RIPPLY2 BCAS3 HSPA5 SHISA5 ANGEL2 MAP3K15 LEMD2 LOC101928796 NTRK3 WNK1 CEP128 C1orf198 SYT6 HADHA TGFB3 EIF5 GABBR2 TEF ENSG00000255234 MNMIP1 PGBD5 FAM227A EIF3K
ENSG00000233328 POLR1H C2orf15 COQ7-DT RP2 AHSG ENSG00000257433 CD163L1 C1orf35 CYP51A1 ENSG00000254706 GLRX IWS1 SCARB1 DNAL1 PGAP4 BCORL1 SHROOM3 PLEKHH2 RABEP2 SETBP1 ACTB PLEKHA8P1 APELA ENSG00000279121
CD101-AS1 RFC5 ENSG00000235297 ODF2 RRM2B LINC02028 LSM14B ZNF595 RUFY3 FAM151B-DT AC011466.1 ENSG00000280152 GPR17 ATRNL1 ENSG00000273155 CORT ANP32E MARCOL PAK1 LOC400622 TMEM184A ALG1L2 LINC02863 CCDC88B LOC105374328
RNA5SP379 ACKR5 AVPR1A FAM47E LBX2 ENSG00000265451 GNL2 ZNF787 CHST7 PABIR2 PRPF3 FARSA KIF13B SNORA63E YIPF2 AC103564.1 GSPT1 FAM99A KATNAL1 AC005779.1 AL118558.3 WDR53P1 XPR1 ENSG00000270876 MRPL40
STUB1 RAB8A DNAAF19 LRTM2 TOMM40L ENSG00000175170 PCAT7 ORAI1 MTPAP GRIN3B GINM1 LINC01778 DOK2 MRPL30 ZNF684 TWNK GLB1L C1QTNF12 ENSG00000276116 SH2D3C UBE2E1 RSPH1-DT PCMTD2 RCHY1 TTC8
LOC105371430 LCA5 ARG1 LDHB RNU12 LINC00857 PODNL1 CIAO2B PSMD5 LINC02289 ZBED8 MOSPD2 UBE2A ZNF85 SLC9B1 EFS ADGRB3 PXDN CDC20B AC011840.4 NSDHL VPS51P5 ARL6IP1 LMO3 ZNF561
YY1AP1 SLC45A3 ZNF717 LYAR ZSCAN5A-AS1 RPL17-C18orf32 SF1 GBP2 MARS2 ENSG00000230997 ARPC5L GIMAP6 SOX21 PRDM2 TRA2B CHD1 STARD4-AS1 LINC02751 RNU5F-1 ENSG00000214826 SLC25A51 ENSG00000262481 KBTBD6-DT PHPT1 VTRNA1-1
ZC3HAV1 ENSG00000283549 LINC00494 ENSG00000242686 ZCCHC18 TTYH2 ATP9B KCNK4-CATSPERZ HSPD1 ANAPC10 AC113194.1 YIPF5 AC135782.3 PI4K2B CD72 PARP2 NDUFV2 MPLKIP AP003064.1 CD99 AC004803.1 HAPSTR1 WDR45B OVOL1-AS1 ENSG00000260000
SPN ENSG00000279068 MAP1A ENSG00000223485 DLX6 SCAT1 LL0XNC01-250H12.3 LINC02275 RAC1 AP1M2 MIR5696 ENSG00000214559 PRR36 FAM86DP SCLY TMEM63A CAND1 MIR874 UPK3A STRBP XXYLT1-AS1 CMTM5 CRYBA1 GAREM1 TMEM69
PCDH11Y STAR TBC1D10C GTF2E2 NUDT16-DT AC005342.1 AC108472.1 FIBCD1 ENSG00000257883 ACOT4 ZNF710-AS1 MARCHF10-AS1 MTTP DCP2 ZNF189 RAD51C TPX2 ENSG00000250316 TRAM1L1 ZNF460 AP001476.2 ARMCX5-GPRASP2 STKLD1 USP44 RAB8B
KRT42P LOC107985020 ENSG00000260285 RANBP6 TSPAN15 AC017083.1 SNORA24 CFAP418 TMEM14B MGAT5B RAB27A MFAP2 ENSG00000264813 ENSG00000251209 CALCRL PRSS12 SAXO2 WASF3 ERGIC2 TSPAN5 KLHL4 HSPB1 LOC105371129 GTF2E1 OVOS2P
BRPF3 ZNF358 RIPK1 CHRNB2 C3orf80 HOMEZ ZNF589 GTF2IRD1P1 SNORD54 IPMK AC009061.1 PTK2B GABRA5 MPP2 TOMM7 SSUH2 AC093702.1 AVP AL390816.1 TUT4 ENSG00000279925 NHERF1 NOAZFP ZNF391 AHCTF1
ZNF818P P2RY2 DPF3 ELOF1 GPR157 MOSPD1 TRPV2 MRPL19 AC012615.1 CBX2 CCNYL7 MFNG SGCB NUDC GRIN1 CXXC4 PPP1R3E MIR7-3 AOC4P KCNAB1 EGLN3 ENSG00000234663 DOCK11 ZEB2 SNCG
COX5A TRHDE ENSG00000279827 ENSG00000270705 PSMA5 MIR7845 NBPF14 KIRREL1 ANKRD40 MTMR7 TRCG1P FECH ZBED1 ECRG4 SNORD25 SLC30A1 ID2 OCIAD1 CKAP5 RASL11B SLC26A6 AGO4 LOC442497 ENSG00000248515 GML
ZNF577 LRRC25 TBC1D8B SCYL1 ENSG00000281566 IQCH TCF7L2 TLDC2 AC005224.1 LRRC41 MTIF2 ENSG00000260170 DDX39B MIR4497 ENSG00000229273 RPL23AP8 FAR1 MIR4258 CBLN3 CITED1 AC114271.1 DFFA ENSG00000237193 MGMT B3GNT5
LRRFIP2 MPHOSPH8 IGHD4-11 TTC14 ENSG00000242147 GXYLT1P5 TTC39C-AS1 C19orf25 ARSB RNU6-103P RNU6-327P AC112907.1 ENSG00000227397 ADAMTS5 PFN3 SLC18A2 ANKRD33BP1 LOC124905170 TMEM33 BDH2 MSRB2 ENSG00000260927 STK11IP ERMP1 ASIC4
PLXNB1 CFAP69 CAPN13 RN7SL649P PPP6R1 GPRC5C ASB8 C8orf34-AS1 STAG1 TRIM67 CXCR4 NTAQ1 NXT1 RNFT1 AC027307.3 ZSWIM3 ENSG00000227755 CAP2 OR51B5 UBE2R2-AS1 RPL23A PLEKHM1P1 PHF19 YWHAZ CRIP2
USP46 ACRBP SAFB2 OGFRL1 LIMS1 SLC13A3 BRD10 CENPK SLC27A2 GFRA2 AC027031.2 TSHZ3 CMKLR1 MUTYH DNAJC7 FAN1 UBN1 TBCB ESS2 FGFR2 COX7B NAT2 STIMATE-MUSTN1 ADGB SCOC
TM2D3 SLC26A9 MIR770 IFT22 TTLL5 SFRP2 SYNGAP1 CCP110 PARP3 TWSG1 MAPK7 ENSG00000253553 SMPD3 FAXC ZNF599 ENSG00000255182 VENTX MAST1 RPL3L LIN7C ISG20 FDPS RNF225 ENSG00000232875 AC005625.1
EMB SRP14 ENSG00000229299 SLC22A23 JAZF1 TDRD7 CDH26 ENSG00000279554 PCDH10 RNU4-75P CDC42BPA SCRIB PAK5 DNAJB14 ACAD10 MAFB CMBL WASHC5 AC254629.1 CENPS-CORT LRR1 ENSG00000263082 CLVS1 TXNRD3 IGSF9
HS3ST4 BOLL MRPS18B TFPI MIR4716 RNA5SP77 GAREM2 ZNF496 PIEZO1 RAB4B CES1 LMTK3 ARHGAP12 DCAF12L2 AC026124.2 EEF1A1P23 MYO1G TIMMDC1 ENSG00000269514 ENSG00000280717 CHKB FBXO47 PLPP2 ARPC1B MARVELD3
HLTF IKZF1 AC064834.1 CEACAM16 LBHD1 ENSG00000232320 CNOT11 NIPAL3 ZNF513 FGD3 AC009831.1 CRLS1 PNKD MYLIP WDTC1 TIPIN CALHM6 ENSG00000229703 DUS4L VPS51 RPS3AP1 AC090617.1 RND2 APOBEC3D RAB5A
AL133297.1 IGSF8 HNF4A PDIA4 ENSG00000213018 PRMT5 ENSG00000272869 MEIKIN FPGS CEP20 TSLIG2 CHM ZNF329 RBM48 VNN3P ENSG00000232912 ENSG00000225169 TRIM29 DLG1-AS1 ENSG00000273472 H1-9P CHST6 LINC03021 NTNG2 SLCO4A1-AS1
ANK3 ANAPC11 BUD13 GDF11 DPH5-DT VCPKMT PLA1A RPL10 LRPAP1 EIF5A ZNF256 JMJD1C SCAANT1 KMO AC068189.1 ENSG00000248587 MIR4740 NFIB ZIC1 NELL1 STRADB ATOSB TNFRSF10C ORC6 NOL8
ENSG00000268187 ST20-MTHFS TRIM5 WDR38 CLIP4 SEPTIN9-DT CDK12 AL360181.2 MIR760 AL049597.2 SSRP1 ENSG00000267334 MGC16275 CDC25B CPNE7 AC079949.1 AC073343.2 CCNB1IP1 MMD IQANK1 SLC1A7 TBC1D9B PDCD5 LINC00473 SP100
PRANCR ENSG00000245768 MIR328 HLA-C LINC01686 SLC18B1 MIR193B PRDM11 YPEL4 FABP3 ENSG00000263884 BTAF1 CLIC2 SAXO4 ELAPOR1 INO80B-WBP1 ENSG00000266304 SLC37A2 TBX1 MATN2 EXOC2 AC104695.4 ENSG00000255730 PDE1C ADK
ENSG00000274922 PYDC1 CNOT12 SPATA18 CDV3 ERVE-5 LY86 CTNNBL1 ARPC5 ENSG00000257718 ENSG00000258704 ENSG00000257129 NMT2 TATDN3 AC131212.1 ERCC2 AC118755.2 ADCY6-DT CSNK1A1P1 RPS6KA2 GADD45G KRT7 KAT14 FGFR3 NT5C3AP1
SELENOO SH3PXD2A PGAP1 SPOCK3 AHI1 TEX10 ENSG00000267340 SLC7A9 MIR6508 RNU6-580P FBXO3 SPPL2A RIOX2 LINC00933 LNP1 TGFB1 BLOC1S5 MAML3 ATP2B4 EIF3A CNTROB ENSG00000283156 ENSG00000226510 SEC23A SMIM15
TACR1 SRSF3 IGLL1 MYPOP MYF5 EMC10 CYCS PRPF4 PIWIL1 GPR146 SNHG31 BX284656.1 ENSG00000249967 ENSG00000063587 SPSB1 ENSG00000239944 TDRD3 QNG1 GABBR1 MMP25 MIR4530 PRRT3-AS1 PCDH19 MAT1A LUZP2
FKBP2 ORMDL1 LZTS1 SMC1A TDRKH-AS1 EXD2 TMEM126A HSPBAP1 NRAV CFAP58-DT SEC24B-AS1 CRYZL2P LRRC74B ITPK1 PELI1 NRP1 PNPLA3 ENDOD1 NPAT RPS27L TAGLN3 MOS SRCIN1 NQO1-DT PAWR
TBC1D2B VHRT GSDMD CHILL1 ENSG00000242687 OSBPL10 RAB17-DT ENSG00000279713 LOC100996660 AC012358.3 ADGRG6 PRRT2 PANK4 ENSG00000279035 RN7SL736P HLA-DPB1 COL9A1 ENSG00000258935 TNNC2 TRPM1 CIMIP2B TUBG2 AL365356.4 SSPOP PIGB
RTCB CHEK1 C8orf48 SRSF12 VTRNA1-2 SLC11A2 FGF14 ENSG00000280032 NDUFAF8 GLIS2 MFGE8 PCDH7 MAT2B RNU7-1 EBNA1BP2 KCTD14 FLYWCH1-AS1 STARD13 NTRK3-AS1 PLSCR2 CERS5 CCDC177 ENSG00000259788 GRAMD1B AC016773.1
ENSG00000262434 DIS3L-AS1 OST4 ANTXR2 ADGRL1-AS1 ABHD12B C11orf65 MTCO3P39 MIR1302-3 LOC124904411 EN2 FAM78B TTC12 GATB BX284668.6 ARHGAP31-AS1 SYNPO2L TRIP6 ENSG00000229358 SRGAP3 ASPNAT ENSG00000265015 PRDM10-DT ZBTB37 KDM5C
HJURP HAL RPP38-DT C22orf15 PDK4 RTF2 PHETA2 NTNG1 KRT15 AL162424.1 NARF MIR7-2 RBP7 MIR616 JAG1 AL138767.1 TDRD12 MRPL27 PRRC2A NCALD ENSG00000225675 DPY19L4 LINC03235 PIAS3 MC5R
RIBC2 GSTM4 LMTK1 TMEM51 TRPM2 SYN3 ENSG00000277496 RAB1B FYRD1 SLC25A18 PTMA SNHG20 RPL4 AFG3L2 LINC01115 TCP11L1 SNRPC AC005696.1 WIPF1 ENSG00000282682 CYP4F8 ARHGAP17 TEAD1 NFYA FZD10-AS1
MAPT FKBPL GRIA4 RAP1A ENSG00000237643 FAM222A LCK ENSG00000213888 MPI ENSG00000232063 ENSG00000159712 DDX5 MAN1C1 COL4A1 LOC101928087 AP001432.1 EED ENSG00000274798 WWC1 ENSG00000259595 CDR2 PFDN5 TBX4 HS3ST3A1 NLRC4
CD22 ENSG00000244086 ENSG00000264920 OTUD7A GPR37L1 TNFRSF1B ENSG00000225521 LOC124900398 NDNF GSX1 BHLHE23 AC137590.1 H2AX WARS1 LINC02980 SAMD4A AHR ITPR3 NIP7 ENSG00000272269 LINC01012 ANKEF1 ALPL ABHD14A-ACY1 ACP1
ENSG00000203441 TNIP1 GTSE1 NME1 RASL11A RAD21-AS1 AC133550.2 LRRC3 CETP CD96 AC006441.3 GPR137C ARNT2-DT GRHL3 ENSG00000267717 ASZ1 TULP4 LBH IGLV6-57 ATP5MGP3 AC080188.1 RASL12 ENSG00000259363 SYCE1L RDH13
EFTUD2 XPO1 PDZD7 AC005229.4 ENSG00000283635 ENSG00000273297 ZBP1 FAM228A ZDHHC4 AC144450.1 MAPKAPK3 ENSG00000228372 PPP2R2B POLG ENSG00000234177 KPNA1 AC018866.1 PLEKHB1 CD81-AS1 ENSG00000243679 ZNF207 ENSG00000283162 AC008764.6 MRPL46 YBX3
AL157392.3 ENSG00000223813 F12 PODXL ENSG00000257953 UBXN1 RNA5SP382 RNVU1-21 ENSG00000233396 AC092171.4 MTMR12 HBS1L AC015813.4 TDP2 IGHJ6 RTN2 FCRLB LOC105372435 AADACP1 AMER3 CA11 SNORD52 LRRC4B SNORA16A CC2D2A
MYOCD FZD7 VCAM1 SRRM2 AC104506.1 ENSG00000267768 ENSG00000277583 RAB39B RPS27A G2E3-AS1 ENSG00000225039 PRKACA AL390816.2 LOC100288123 ENSG00000279283 GIMAP1-GIMAP5 AP001107.6 ENSG00000249740 AC067930.1 ARHGAP31 AF111169.2 ZFYVE27 ENSG00000250979 KRT10 AP000347.2
IGSF11-AS1 AC007570.1 QKI ENSG00000221990 TOMM20L HK2 RFTN1 PNPLA7 ENSG00000279884 CLDN16 CISTR TSPAN31 COL18A1-AS2 ENSG00000205464 FHIT ENSG00000218672 AAMDC ZSWIM8 ENSG00000270708 MRTFB ENSG00000280571 BFSP2 IL18R1 PGM2 KCND3
DSCC1 MYRIP LOC105372480 TMEM119 ENSG00000242337 PCDHGB2 POFUT3 MIR137HG CFHR5 NIBAN1 ENSG00000235522 TARS1 ENSG00000248275 SLC25A5 DMC1 LOC105372295 AC010542.4 TMEM278 DOLK ENSG00000282278 FAHD1 ATP6V0B AC011461.1 CILP2 PKN3
SNTB1 DAP RSBN1 RNASEL CMC1 COMMD4 GYPB BMERB1 OAZ2 PMPCA ERBIN GTF2A2 AC009403.2 CHMP3 ZNF146 AK7 ENSG00000257303 ZBTB17 NFASC LINC00620 AC090692.1 COQ5 HMGB3 CNPY3 LINC02473
DAZAP1 KDM2A GDI2 NDUFAF4 TPM3P9 STRIP2 LRP12 ZSCAN30 CD8A BRMS1 ANP32A PIGN LOC101928893 IMPDH1P10 AL645924.1 INAFM1 MIR3193 TAX1BP1-AS1 DAXX IL17RA AC011747.2 ENSG00000249249 RFX7 AC243547.2 BUB1
PPIA SYT2 THAP12P3 DYNLL2-DT ENSG00000254481 SERPINF1 AC100791.3 CCT8 HYAL3 TBC1D3P5 NKX2-5 AP004609.1 GREB1 LINC00602 GAR1 HCFC1-AS1 CFAP69P1 CLCN6 PRKCE AL138762.1 ENSG00000227141 ENSG00000246627 UBE2V2 ZNF547 SSNA1
ING5 ENSG00000269590 TBX20 SPICE1 RRP7A TUBB6 ADAMTS16-DT ZSCAN16-AS1 GPALPP1 ZNF718 MNAT1 LPCAT3 AC093620.1 LOC124901619 CPVL MYL11 HAUS3 KDSR-DT REM2 AGK GNAI1 ENSG00000260944 ADH4 CDC45 OSCP1
UNKL SUGT1P3 TICAM2 SLC8B1 ANAPC15 ZNF432 MYO6 ZCCHC24 SCARA3 ZNF628 AC020900.1 TTC4 NOX5 LOC107984643 TARBP2 ZHX3 CDK9 ZNF212 MIR5188 TMCO1 AC018558.1 ADGB-DT ENSG00000115239 LINC02458 FUT3
SVOPL AP000894.4 ENSG00000279446 MED4 EEIG1 CCNG1 CDC7 FBXO31 PRKCA MOV10 C4orf36 LINC01305 SF3A3 SLC38A4-AS1 CDK19 ENSG00000274310 JUND APOLD1 LOC102723701 AL451085.1 ACER2 SYF2 ENSG00000273812 METRNL MIR5088
AK9 TTTY14 TMEM108 CCAR1 CCR5AS MYBL1 WDR77 PRKD3-DT MIR3913-1 TSLP APOF VRK1 MAN2A2 CERS6 ENSG00000261220 ENSG00000259347 ZNF331 COL23A1 ENSG00000273084 DIP2B DNAJC8 WDR1 FAM86JP ENSG00000268744 JAKMIP1-DT
PALM2AKAP2 ENSG00000237436 SKIC8 HERC5 SRRM5 TSNAX ENSG00000265888 FAM120A SAP18 ABL2 LSM11 SRSF5 DMAC2 PBX2 SOBP AL138831.2 RAB6B ISL1 AC009961.1 AL451069.2 GTF3C4 SMIM5 CAPN6 ELN-AS1 ENSG00000244649
NR1H2 HPSE MITF TUBAL3 CANT1 LCNL1 AC090948.2 TTYH3 ENSG00000204709 RNPEP DKC1 DNAJA3 ENSG00000258658 GABRA4 ENSG00000225727 AC068675.1 CMAS RAB4A SCNN1G ARL6IP5 PTF1A HS3ST1 MCM7 ENSG00000259380 EMC3
MPHOSPH10P1 RAB29 IL15 GEMIN2 PARD6A PPIL4 RAD51 CRISPLD1 AC074212.1 ENSG00000255663 TFDP1 ENSG00000275688 IPO5 RPL17P41 LAMC2 MIR3178 CPEB4 ENSG00000263809 POM121 AC115618.1 ENSG00000159216 MMP21 TMEM190 AL135910.1 USP22
ZNF454 ANKRD34A MIR3187 MGST1 PLBD1 FAM171A1 PHKA2 AC099508.1 TFIP11-DT TRAPPC3 MBL1P NDUFAF2 ENSG00000238058 ZNF143 ENSG00000276185 REV1 DIP2C RBM12B MVD TRIP12 SLFN12L HIVEP2 FLRT2-AS1 TNFRSF10A ENSG00000258677
GXYLT1 ENSG00000253111 ENSG00000224358 IFNAR2 SETBP1-DT AL392023.1 TRBV30 RCC1 AL162311.3 PROM1 H2AZ2-DT ENSG00000235181 CYB561D2 RN7SK SF3A1 DNAAF9 CD274 GBP5 AC091564.2 ACSL3 BZW2 LOC105371083 TNFAIP3 FAM174B PKD1-AS1
ACHE RPS2P35 PADI2 HRH1 SNRPG AC243571.2 TRAK2 BCS1L RPL14 RBM27 SACK1B MTX3 REEP2 ABCD1 ZNF580 SEPTIN7P13 PABIR3 HMGCS2 EHD1 EPG5 MYD88 CR786580.1 DENND3 PGLYRP4 LINC02864
ENSG00000258285 PRPF6 USP14 KCNQ1OT1 AC020907.4 APBB2 LAMA3 DOCK7-DT PRLR EXOC7 EPRS1 COPS7B RPS18P13 AL137802.1 FAM149B1 ALDH18A1 ARHGAP21 NEURL1B ZYX MSL1 TIMM10 SUSD5 IL32 ENSG00000273179 IARS2
COG7 ANXA9 LINC01902 CNBP WTAP AC098828.2 MORC3 H2BC9 RUNX1T1 SLC2A13 HPRT1 TAP2 MYL7 DLEC1P1 RFNG ZNF22 SUCO AL355472.2 DCAF5 ENSG00000279650 ARG2 LINC02476 DARS1 RRP1 MICA
INTS13 TMEM87B MIR3944 RUSC2 PERM1 GSDMA ENSG00000259687 KCNK1 CNKSR2 RN7SL774P RIC8B TTC27 INKA2-AS1 ENSG00000256950 PLIN5 MSANTD2-AS1 METTL14 ANK1 PSAT1 IRF5 C9orf72 FUCA2 ZNF816-ZNF321P AC005954.1 SNORD105B
PRP4K ACE DAP3 THUMPD2 ENSG00000279172 ENSG00000248101 CSNK2B TMEM170A MTREX C1orf87 SHLD2 ENSG00000177418 DNAJB13 CC2D2B ZNF451 ENSG00000273340 ENSG00000272086 BBS10 SPATA17 ACADSB MPV17 HCAR2 EHD4 TMA7 AL645608.4
ENSG00000266994 ENSG00000218772 NPR1 SPTAN1 MRPL21 ARHGEF10 NDUFS8 AC012676.3 RPL8 ZRSR2 PEX12 ENSG00000259467 WDR76 JPX FAM161A ENSG00000231764 TMEM164 ENSG00000250692 MOB1B TRMO RRAGD AC124283.3 SNORA71E AC008667.3 MX1
PARL AL136360.2 SNRNP70 BRINP1 JAK3 CLDN10-AS1 AC073389.1 NOXO1 CDH12 CYP2U1 IGFBP5 CEP170B CXCR3 ENSG00000274884 SGIP1 RWDD2A FAM124B ZNF594-DT ENSG00000253919 ZBTB11 ENSG00000279988 RPS29 FAM110B GGACT NPTXR
ARRDC1 DSG2 BICD1-AS1 DICER1 SNIP1 WDR27 IGHVII-49-1 SERINC1 ENSG00000220412 SIN3A TGFBR2 SDR39U1 RAPH1 ANXA1 LOC105371240 NDUFB7 MOB3A CA3 PLPP5 SYT10 ENSG00000200084 COG2 ADGRF3 ANKS1B C8B
TRIM22 ENSG00000279908 MIPOL1 JAKMIP2-AS1 HAO1 ENSG00000280734 AL691482.3 IRF7 UBE2G2 ENSG00000260861 FBXL16 AL008635.1 AC005523.1 MYO3A TRAV17 AL109811.4 EDN3 AC073071.1 DLK1 CYP2D6 ENSG00000267581 ALDOC AC073896.4 ZBED8L TJP3
SFT2D3 BMP4 ENSG00000245958 ENSG00000269737 MRPS21 PDK2 AC006538.1 LOC100422398 MMS19 STARD9 ENSG00000276140 ENSG00000176654 SACK1A RELA SLC39A13-AS1 NDUFA6-DT GTF3C2-AS2 SIGLEC5 CDKL3 NUCKS1 SNAP23 PGGT1B UBE2Z PDIK1L THEM5
AC022201.2 TMEM255A STAT3 ENSG00000283065 DMD DPPA4 ICAM4-AS1 ENSG00000279617 BRD9 APBA3 KHNYN AL353801.3 HIF3A PWWP3A FASN AC121757.1 SEC22B BEAN1 IGFL4 MTA2 ENSG00000260233 ENSG00000226314 STAC PDS5B ROMO1
ENSG00000270673 RAB3GAP2 CYTH4 HBG2 ENSG00000229970 CNR1 TCEAL3 FBXW2 USP34 RASGRP1 MMP12 ENSG00000269019 ARB2A MMUT SPHK1 GTF3C2 UBE2V1P4 EXD3 GMDS POLA1 CREM UBE2B ENSG00000204860 AC018926.2 DCTN1
NEDD8-MDP1 NACAD ANKHD1-EIF4EBP3 ENSG00000272663 THBS3 SIK3 SLC34A1 EVA1B FAM222B PTOV1-AS1 LOC101929130 ZNF530 ZNF286B UTP14A PRRG2 RASAL3 EBF4 DIRAS1 EIF3J LINC00960 TMED9 AATF CEP295 ZNF154 ZNF888
RIN3 HGS CYFIP2 TREM1 SAMTOR RAET1K PIGU AC090115.1 DARS1-AS1 ENSG00000111850 DDX42 ENSG00000267278 UQCR11 NCKIPSD ENSG00000264066 FZD8 MSH2 CEP250 RAP2B PRAC1 AL031665.2 CHKA NAGK SMIM29 CD99P1
RPL6 SLFN5 ENSG00000247699 BMF RFX3 LINC00698 AC111170.2 MED14 HEXIM1 ENSG00000213999 ZFP3 ZNF770 FBXO4 RBM39 NMB TRIM27 TUBB8 AC025437.4 GARS1 LIAT1 TMEM117 RNU6-9 KIDINS220 SNCA BRSK2
FTSJ1 AC004257.1 LINC03062 BRD1 AL132801.1 LINC02609 C2CD2L RPS20 SBDS RHBG ENSG00000227803 LNCPRESS1 MTHFS GDF9 TMEM89 RC3H1 ENSG00000278334 ZNF441 WDFY4 KIAA0040 RNF146 RHBDD3 VPS13C RANBP9 NAGS
AL359764.1 SLCO1B1 TSPAN13 RPL27A MKKS TTI1 CUTALP DMRTA1 SLC30A10 TULP1 RB1-DT HMCN2 NBAS ZNF492 ENSG00000270839 MTA1-DT ST6GALNAC1 LINC01093 SLC25A39 PHF20L1 ENSG00000271949 ERLIN1 POT1 KIAA1217 ENSG00000269921
TMUB2 EFCAB6 PTRH1 PPP1R3B ZNF248 EYA4 ENSG00000272104 LOC101928499 ENTR1 SYT12 AL139035.1 NOTCH2NLA ZNF185 SH3BGR AC022613.2 AC068724.1 VPS35L C9orf85 MIR6893 TRIM44 MIRLET7I ENSG00000263020 ADAM8 PIERCE2 TSPY26P
LINC00506 ENSG00000273654 LINC02014 SSR2 CALCA KMT2B SCG2 ENSG00000259080 METTL21A JARID2-AS1 GSR ADO CHMP2A FKTN AC234772.2 ENSG00000267778 TENM3 AL109933.1 SENP3 AL359711.2 ENSG00000266647 FFAR4 HSD3B7 NDUFAF1 C14orf93
SAP30BP-AS1 SLU7 AP3M1 POU4F2 MAPKAPK5-AS1 RHBDL3 EOGT KIAA1958 SEMA3D AC005519.1 H2AC4 CYGB DHX32 C16orf86 PWP2 ABCC4 PDCL HBQ1 UPK3B UBE2E2-DT CRBN ENSG00000231793 ENSG00000226900 HNRNPUL2 BABAM1
MIR200A NNT AP006287.2 ENSG00000276210 CNMD MESTIT1 GPX1 TLE4 CDH15 TAT POM121L2 PORCN SPEG SMIM20 MCM6 CLDN6 SPG21 LILRB1 FARS2 RPS21P5 GTF2IP12 EPHX3 ABHD16A SPTLC1 ZNF786
ENO3 MCOLN1 ESRRG KCTD5 AC004771.3 ENSG00000256966 CYP3A43 TH SH2D2A PPP1R3G NOPCHAP1 POLR3K ARHGAP22 ATP6V0D1 DYNC1LI2-DT TRPS1 AC012150.1 AC002101.1 SLC2A1 ABCE1 ENSG00000254727 VPS53 ENSG00000260519 PHKA1 BTBD8
ARHGAP33 CDK3 NCEH1 TMEM135 TIALD ZFP41 AC010997.3 IGSF11 RAPGEFL1 AL450992.1 ESRP2 LCN15 FGFBP3 LSM4 TOGARAM1 GPR26 PNKP FN3KRP SYTL1 AC132217.1 AC021549.1 LOC105376805 FRA10AC1 GID4 CCT4
H3C10 MRPS27 RNU4-47P SLPI LGR6 MIR6833 GALNT16 MCM9 NORAD RN7SKP175 YY1 VCAN ENSG00000272523 RPL10P15 EIF3M B4GALNT1 TTC3 SNX11 CASP3 TRIM45 FAM50A ZSWIM2 AL137784.2 C11orf21 COL6A2
GPR176-DT TPK1 PILRA C1orf210 NPFFR2 GPC2 LOXL2-AS1 ANKRD31 SNHG1 ENSG00000270604 AL136301.1 FGF19 PAX8-AS1 CENPM B4GAT1-DT RPS24 MYCNOS ZNF606-AS1 SMAGP ACBD4 RAP2A SLC5A9 FAT1 RILPL1 TMEM65
SLIT1 CASC9 ETNK1-DT USP38-DT RNF139 GAL3ST3 POLR2M FAH SNX19 NPRL2 SCRT2 TMEM165 LZTR1 ENSG00000140650 JSRP1 C11orf87 ABHD6 LSR MFF-DT AL139099.4 UBAC1 ENSG00000239443 ENSG00000231170 AC073842.2 AC022188.1
FRG1-DT ENSG00000225770 RNF11 BBS1 LINC01191 TIMP1 SMIM26 AUP1 DSC3 LOC112268411 MSI1 ZFP69B C5orf47 LSP1P4 AC087741.1 EIF3J-DT ENSG00000259786 LOC124901449 LINC01606 ENSG00000261202 MIR6737 BLOC1S6 ARAP3 ENSG00000283263 AC006026.3
COX11 EXOC4 LOC124900316 ENSG00000249741 PLBD2 FGD4 GLYATL1-AS1 FAM171A2 SYT16 CBY1 TMEM203 STYXL2 KRT89P LAPTM5 AC008592.2 C11orf71 ENSG00000266929 TRIM28 UBAC2-AS1 AC145207.7 PRDM6-AS1 IFT70A MEIS1 TKT AC137590.2
NECTIN2 GOLT1B BICRA HDHD5 CD84 TLK1 CWH43 PITX3 RAP2CP1 BPGM PRRC2B TWF1 LINC01844 ATP4A ENSG00000236953 SOWAHB FRYL TAX1BP3 PLEKHF2 TMEM115 GSX2 RNU1-16P STK33 TARDBP DPY19L3
CILK1 ENSG00000272139 FKBP15 DMXL1 ENSG00000232947 LRRC32 UXT-AS1 AC139530.1 RNF217-AS1 MEMO1 ATP6V1B1 ENSG00000260526 KLC2 C19orf38 TTC5 SLC10A3 SRCAP-AS1 GTF2IRD2B SP9 DGUOK ENSG00000279271 LOC124902629 MAPKAPK5 ZMAT1 ENSG00000266441
FLOT2 ENSG00000273724 MIR4482 KCNN2 AK1 MAGEA12 FOXJ1 MCTS1 LINC00237 OSBPL1A MOCS1 TACR2 INTS14 COL16A1 SF3B4 ENSG00000251357 SS18L1 ENSG00000215790 DYNLT1 ENSG00000279161 ENSG00000249378 MIR26B SPI1 FBN1-DT DDHD1-DT
MRPL10 RRAGB HEY1 DCAF15 IGF1 ATOH7 CRYBA2 CUL7 TOLLIP ENSG00000260521 THRA PINX1 CFAP99 WDR73 ZFHX4 SPOP AL662844.4 ENSG00000278572 KREMEN2 BLVRB RNA5SP411 ENSG00000188223 ZNF134 KLHL21 HACE1
HTR1D SH3PXD2B MRPS22 LOC107984010 PPTC7 SUPT7L ERI3 ENSG00000186854 PLEKHA7 ZGLP1 VIPR2 ENSG00000280129 NDUFB1 SKP1 ENSG00000242953 NIPAL1 VAV3-AS1 EPDR1 UNC45A PRMT2 RERE MINCR ZNF836 LINC00462 GPN3
MAPK9-DT MIR9-1HG H4C12 PHC2 CERKL NUP155 SPCS3 UCHL1 HS3ST3B1 ENSG00000249013 RHBDL1 AOC3 KPNA3 MKI67 AC112220.2 TMEM132A TCF7 LRRC10B EPC2 CFD ENSG00000280053 TMC6 TNIP3 COL11A2 SNHG3
ENSG00000257839 ENSG00000260219 ZNF230-DT SPRED2 SHROOM4 IL7 HDX SELENOI PURB SIRT1 BHLHE22 DUSP15 FAM86GP CLEC2L TMTC2 MIR3684 ZNF57 ENSG00000219700 NAP1L1 LLPH THUMPD3-AS1 TEX30 EDEM1 FZD1 GJA9
MGAT5 ACSM2B BMP3 TMEM74 ENSG00000182912 NMNAT1 EML4 HOXD3 ERVK3-1 C22orf46P TTC41P DMRT2 ENSG00000272692 PLK5 YWHAH ENSG00000233487 MRPL17 EIF4EBP1 PLPPR3 RUVBL1 PPP1R42 CAV1 EBPL LOC124904686 TTC36
LINC02987 USP9X FEN1 DNAH17 NDUFV2-AS1 ENSG00000247844 RFX5 ATRX MIR4739 PABPC4 ZFAND2A H4C13 AGTRAP ENSG00000251079 ZNF25 H4C4 DGAT2-DT TRAPPC2L ENSG00000272250 VKORC1 ASB6 ENSG00000253798 ZNF223 RRS1 KRTAP12-1
LRRC78P HMGN1P16 TNS1-AS1 ESAM C9orf47 ENKUR ENSG00000226747 EIF2S1 FAM66C DDIT3 SLC60A2-DT AKAP1 RPP14 DPH3 FBXL7 ARFIP1 SOD2 MRPL2 ENSG00000235280 TRMT2A AP2A2 SLC45A1 NINJ2-AS1 FADS3 GIHCG
ENSG00000261553 CRTC3-AS1 PAX8 ENSG00000229782 LINC00426 DPEP1 NALF1 RNU2-30P COL19A1 TEDC2 CATSPERT TMEM130 C16orf46 ENSG00000279306 ZFP90 CREBRF ATG4A ZFAT ENSG00000260347 CTDP1 SLC1A3 SGK3 SLC9B2 AL161937.1 TMC5-AS1
AL033504.1 MDH1B SFTA2 AKT2 CD8B SHC4 LINC01036 MIR183 ERCC6L ZDHHC8BP KHK AC009065.5 COQ4 ENSG00000182057 ENSG00000271698 ENSG00000272556 CFAP157 MT-TV LOC283299 SLC18A3 FCHSD1 ANKRD28 VSTM2L TMEM138 YKT6
ATF6B MIR4664 CRTAP GNB1-DT ENSG00000272741 PRORSD1P EPS8L3 PRRT4 C6orf62 ENSG00000280186 NUDT12 SMARCAD1 KNOP1 ZNF813 GSC2 HNRNPA2B1 COL11A1 LINC02541 ZNF280D CHMP2B ZNFX1 AKAP17A SPPL2C ASF1B SNHG17
ENSG00000279725 SCARNA17 AFF2 SQOR CCDC92B SMAP2 ARIH2 HLA-E YTHDF1 AF131216.4 OSER1-DT POLR1C SLC25A32 TMCO4 SLC8A2 RTN4R SULT1C4 LRRN1 LINC00910 ENSG00000270228 FANCD2 B3GALT4 ARMC6 NFRKB CABLES1
NAMPT ENSG00000239881 ISLR2-AS1 AL031432.3 SAP30BP ARPIN-AP3S2 TSPAN1 GRIA1 ZNF470-DT CENPV KIAA0319L NEU3 CATIP-AS1 RPL21P122 ENSG00000112541 FBXW4 LOC102724087 MYCBP2 TCAM1P TMCO6 CENPVL3 AC007566.1 PLIN2 SNHG33 CHD8
RNA5SP372 MIR4672 SPC24 PTBP1 MIR5695 PPP2R5CP CD79B VPS26C ENSG00000254286 FIGLA SMOX IKBKB-DT SHFL CDH4 CACTIN RNF103 UBA3 SMPDL3B KIRREL3-AS3 CPAMD8 BAALC SAR1B ENSG00000273341 ENSG00000137843 XIRP2
AP000936.1 IGF2BP3 CHP2 ENSG00000257390 LOC124905069 ENSG00000261427 AC243585.2 GBA1LP CHRM1-AS1 COX17 ATE1 CAVIN1 ARPIN LOC651644 GPR158 AL023806.1 ANKFY1 SAYSD1 ENSG00000259353 AC044849.1 SYT15 RANBP2 PLEKHO2 KCNC1 TPTEP1
TYW3 ZNF620 APLP1 LINC02983 PLAUR RPN2 RABEPK NQO1 ALOX12B AC004895.1 FAM107A SCP2 IGF2BP1 YBX1 LINC02432 SLC17A1 AC125257.1 PIGQ MRPL16 PHF20 VCP ZNF425 PPIL2 AC096920.1 RNU6-1050P
TINF2 ENSG00000268784 SLC15A2 CRCP SPATS2 GALNT11 SC5D LOC389199 TIGD4 ZWILCH RN7SL160P CACNG8 GYS2 ENSG00000276100 IGFALS BOLA3-DT PTPN9 CFAP45 SPMIP3 RHOT1 SRR FRAT2 LUC7L3 NUBPL IFITM10
NCOA5 ADAMTS7P4 RBM15 SNORD1A AL158071.5 RNA5SP413 GMCL1 YAP1-DT WIPI1 STARD8 RSRC1 PDIA6 KRT19P2 ENSG00000260093 ZNF691-DT ENSG00000243766 RAD23B TMEFF2 AL110292.1 MAN2A1 LZTS2 SAR1A NRXN1 GRAP2 CLDN12

Factor: TAF1 (TATA-box binding protein associated factor 1)
